regulation of chondrocyte differentiation
Canis lupus familiaris, Gene Ontology annotations

Any process that modulates the frequency, rate or extent of chondrocyte differentiation.

Identifier: GO:0032330
Parent terms: is a regulation of cell differentiation; is a regulation of cartilage development
Regulates: regulates chondrocyte differentiation
Child terms with annotated genes: negative regulation of chondrocyte differentiation (9); positive regulation of chondrocyte differentiation (8); regulation of chondrocyte development (3)
Aspect: biological process
Evidence codes: IBA biological aspect of ancestor; IEA electronic annotation

Genes annotated directly (2):
- PTHLH (parathyroid hormone like hormone): involved in, IBA
- SIX2 (SIX homeobox 2): involved in, IEA

Further genes annotated to more specific terms (15):
SNAI2, RFLNA, SOX9, SMAD7, GDF5, ZBTB16, ZNF219, NKX3-2, RFLNB, SOX5, PKDCC, GREM1, CCN4, ADAMTS12, SOX6
